Curated Gene Ontology annotations of one organism
Evidence codes: EXP inferred from experiment; ISS sequence or structural similarity

pronephric nephron development (biological process, GO:0039019)
- sec61a (Protein transport protein Sec61 subunit alpha): involved in, ISS

protein targeting to ER (biological process, GO:0045047)
- sec61a: involved in, ISS

endoplasmic reticulum membrane (cellular component, GO:0005789)
- sec61a: located in, ISS

extracellular region (cellular component, GO:0005576)
- P05140 (Type-2 ice-structuring protein): located in, EXP PMID:2572595

Organism: Hemitripterus americanus
